microRNA set: POMP
Species: Homo sapiens
Database: miEAA, NPInter mature

microRNAs (66):
hsa-miR-454-3p, hsa-miR-590-3p, hsa-miR-892c-3p, hsa-miR-340-5p, hsa-miR-520a-3p, hsa-miR-144-3p, hsa-miR-520f-3p, hsa-miR-10b-3p, hsa-miR-582-3p, hsa-miR-135b-5p, hsa-miR-302a-3p, hsa-miR-1271-3p, hsa-miR-4676-3p, hsa-miR-4319, hsa-miR-204-5p, hsa-miR-410-3p, hsa-miR-7-2-3p, hsa-miR-3139, hsa-miR-130a-3p, hsa-miR-708-3p, hsa-miR-212-5p, hsa-miR-145-3p, hsa-miR-199a-5p, hsa-miR-889-3p, hsa-miR-211-3p,
hsa-miR-1470, hsa-miR-10a-3p, hsa-miR-372-3p, hsa-miR-301a-3p, hsa-miR-23c, hsa-miR-182-3p, hsa-miR-340-3p, hsa-miR-4287, hsa-miR-199b-5p, hsa-miR-3143, hsa-miR-493-5p, hsa-miR-301b-3p, hsa-miR-27b-3p, hsa-miR-125a-3p, hsa-miR-452-3p, hsa-miR-494-3p, hsa-miR-186-3p, hsa-miR-335-3p, hsa-miR-302b-3p, hsa-miR-23b-3p, hsa-miR-188-3p, hsa-miR-125b-5p, hsa-miR-488-3p, hsa-miR-302d-3p, hsa-miR-28-3p,
hsa-miR-96-5p, hsa-miR-211-5p, hsa-miR-5195-3p, hsa-miR-130b-3p, hsa-miR-512-3p, hsa-miR-629-3p, hsa-miR-23a-3p, hsa-miR-204-3p, hsa-miR-758-3p, hsa-miR-132-3p, hsa-miR-1276, hsa-miR-548u, hsa-miR-218-1-3p, hsa-miR-302c-3p, hsa-miR-409-5p, hsa-miR-499a-3p
